Reithrodontomys sumichrasti: curated Gene Ontology annotations
Source: UniProt-GOA
Evidence codes: ISS sequence or structural similarity

mitochondrial inner membrane (cellular component, GO:0005743)
- MT-CYB (Cytochrome b): located in, ISS
